GO term: response to interferon-alpha
Species: Homo sapiens
Database: Gene Ontology annotations
Description: Any process that results in a change in state or activity of a cell or an organism (in terms of movement, secretion, enzyme production, gene expression, etc.) as a result of an interferon-alpha stimulus. Interferon-alpha is a type I interferon.
Identifier: GO:0035455
Synonyms: response to leukocyte interferon; response to lymphoblast interferon; response to lymphoblastoid interferon
Parent terms: is a response to cytokine
Child terms with annotated genes: cellular response to interferon-alpha (10)
Aspect: biological process
Evidence codes: IBA biological aspect of ancestor; IDA direct assay; IMP mutant phenotype; ISS sequence or structural similarity; TAS traceable author statement

Genes annotated directly (11):
- KLHL20 (kelch like family member 20): involved in, TAS PMID:20389280
- BST2 (bone marrow stromal cell antigen 2): involved in, ISS
- IFNAR2 (interferon alpha and beta receptor subunit 2): involved in, IMP PMID:26424569; IDA PMID:7759950
- IFITM3 (interferon induced transmembrane protein 3): involved in, IDA PMID:22479637; IBA
- IFITM1 (interferon induced transmembrane protein 1): involved in, IDA PMID:22479637; IBA
- MX2 (MX dynamin like GTPase 2): involved in, IDA PMID:24121441
- LAMP3 (lysosome associated membrane protein 3): involved in, IMP PMID:23651994
- C9JQL5: involved in, IBA
- ADAR (adenosine deaminase RNA specific): involved in, IDA PMID:16475990
- IFITM2 (interferon induced transmembrane protein 2): involved in, IDA PMID:22479637; IBA
- EIF2AK2 (eukaryotic translation initiation factor 2 alpha kinase 2): involved in, IDA PMID:19840259

Further genes annotated to more specific terms (10):
- PDE12 (phosphodiesterase 12)
- PYHIN1 (pyrin and HIN domain family member 1)
- TPR (translocated promoter region, nuclear basket protein)
- OAS1 (2'-5'-oligoadenylate synthetase 1)
- FCAR (Fc alpha receptor)
- RO60 (Ro60, Y RNA binding protein)
- IFNAR1 (interferon alpha and beta receptor subunit 1)
- AXL (AXL receptor tyrosine kinase)
- GAS6 (growth arrest specific 6)
- GATA3 (GATA binding protein 3)
